congenital disorder of glycosylation Il
Caenorhabditis elegans, Alliance of Genome Resources disease annotations

A congenital disorder of glycosylation I that is characterized by progressive microcephaly, hypotonia, developmental delay, drug-resistant infantile epilepsy, and hepatomegaly and has material basis in homozygous mutation in the ALG9 gene on chromosome 11q23.

Identifier: DOID:0080564
Synonyms: ALG9 CONGENITAL DISORDER OF GLYCOSYLATION; CDG1L; CDG Il; CDGIl; congenital disorder of glycosylation 1l; congenital disorder of glycosylation, type 1L
Parent terms: is a congenital disorder of glycosylation type I; is a autosomal recessive disease
Evidence codes: IEA electronic annotation

Associated genes (1):
- algn-9 (Alpha-1,2-mannosyltransferase algn-9): implicated via orthology, IEA based on ALG9 (Hsa)
